GO term: detection of visible light
Species: Pseudomonas aeruginosa PAO1
Database: Gene Ontology annotations
Description: The series of events in which a visible light stimulus is received by a cell and converted into a molecular signal. A visible light stimulus is electromagnetic radiation that can be perceived visually by an organism; for organisms lacking a visual system, this can be defined as light with a wavelength within the range 380 to 780 nm.
Identifier: GO:0009584
Parent terms: is a detection of light stimulus
Aspect: biological process
Evidence codes: IEA electronic annotation

Genes annotated directly (1):
- bphP (phytochrome BphP): involved in, IEA
